# rno-miR-126b

Organism: Rattus norvegicus
Source: miRDB v6.0
Method: targets predicted by MirTarget, scored from 50 to 100; a score above 80 is most likely real

Predicted targets, score 80 to 90 (122):
- Gpr37l1 (G protein-coupled receptor 37-like 1)
- Rap1gds1 (Rap1 GTPase-GDP dissociation stimulator 1)
- Kcnma1 (potassium calcium-activated channel subfamily M alpha 1)
- Zfp518a (zinc finger protein 518A)
- Hmcn1 (hemicentin 1)
- Mims1 (mitochondrial inner membrane scaffold 1)
- Lsm8 (LSM8 homolog, U6 small nuclear RNA associated)
- Efl1 (elongation factor like GTPase 1)
- Cul3 (cullin 3)
- Rrs1 (regulator of ribosome synthesis 1)
- Dhx36 (DEAH-box helicase 36)
- Zfp329 (zinc finger protein 329)
- B2m (beta-2 microglobulin)
- Plk2 (polo-like kinase 2)
- Ddx3y (DEAD box helicase 3, Y-linked)
- Arf5 (ARF GTPase 5)
- Cnot3 (CCR4-NOT transcription complex, subunit 3)
- Arap2 (ArfGAP with RhoGAP domain, ankyrin repeat and PH domain 2)
- Cenpf (centromere protein F)
- Ssh2 (slingshot protein phosphatase 2)
- Smarca2 (SWI/SNF related BAF chromatin remodeling complex subunit ATPase 2)
- Stt3a (STT3 oligosaccharyltransferase complex catalytic subunit A)
- Rnf6 (ring finger protein 6)
- Krit1 (KRIT1, ankyrin repeat containing)
- Samd4a (sterile alpha motif domain containing 4A)
- Pou3f3 (POU class 3 homeobox 3)
- Fuom (fucose mutarotase)
- Aox3 (aldehyde oxidase 3)
- Ppp1r2 (protein phosphatase 1, regulatory (inhibitor) subunit 2)
- Gprasp3 (G protein-coupled receptor associated sorting protein family member 3)
- Plagl2 (PLAG1 like zinc finger 2)
- Arl4a (ARF like GTPase 4A)
- Grk3 (G protein-coupled receptor kinase 3)
- Ppp1r3a (protein phosphatase 1, regulatory subunit 3A)
- Agpat5 (1-acylglycerol-3-phosphate O-acyltransferase 5)
- N4bp2l1 (NEDD4 binding protein 2-like 1)
- Lats1 (large tumor suppressor kinase 1)
- Ybx3 (Y box binding protein 3)
- Casp3 (caspase 3)
- Pip4p2 (phosphatidylinositol-4,5-bisphosphate 4-phosphatase 2)
- Mta2 (metastasis associated 1 family, member 2)
- B3galnt2 (beta-1,3-N-acetylgalactosaminyltransferase 2)
- Acap2 (ArfGAP with coiled-coil, ankyrin repeat and PH domains 2)
- Wipf1 (WAS/WASL interacting protein family, member 1)
- Sqstm1 (sequestosome 1)
- Hoxd1 (homeo box D1)
- Pon2 (paraoxonase 2)
- Pum1 (pumilio RNA-binding family member 1)
- Ccdc126 (coiled-coil domain containing 126)
- Usp47 (ubiquitin specific peptidase 47)
- Chchd4 (coiled-coil-helix-coiled-coil-helix domain containing 4)
- Kdm5b (lysine demethylase 5B)
- Nsd1 (nuclear receptor binding SET domain protein 1)
- Qtrt2 (queuine tRNA-ribosyltransferase accessory subunit 2)
- Sema4d (semaphorin 4D)
- Ano1 (anoctamin 1)
- Trhde (thyrotropin-releasing hormone degrading enzyme)
- Arid4a (AT-rich interaction domain 4A)
- Pwwp3b (PWWP domain containing 3B)
- Zc3h14 (zinc finger CCCH type containing 14)
- Cwf19l1 (CWF19 like cell cycle control factor 1)
- Tmem178b (transmembrane protein 178B)
- Lgalsl (galectin-like)
- Six4 (SIX homeobox 4)
- Setd7 (SET domain containing 7, histone lysine methyltransferase)
- Ppp1r15b (protein phosphatase 1, regulatory subunit 15B)
- Ccdc43 (coiled-coil domain containing 43)
- Apbb1ip (amyloid beta precursor protein binding family B member 1 interacting protein)
- Panx1 (Pannexin 1)
- Lurap1l (leucine rich adaptor protein 1-like)
- Hmgn1 (high mobility group nucleosome binding domain 1)
- Fbxl14 (F-box and leucine-rich repeat protein 14)
- Ywhah (tyrosine 3-monooxygenase/tryptophan 5-monooxygenase activation protein, eta)
- Anapc13 (anaphase promoting complex subunit 13)
- Brinp3 (BMP/retinoic acid inducible neural specific 3)
- Tbl1xr1 (TBL1X/Y related 1)
- Frs3 (fibroblast growth factor receptor substrate 3)
- Atrn (attractin)
- Kdm2a (lysine demethylase 2A)
- Reg3a (regenerating islet-derived 3 alpha)
- Zbtb20 (zinc finger and BTB domain containing 20)
- Gdf11 (growth differentiation factor 11)
- Uba6 (ubiquitin-like modifier activating enzyme 6)
- Ovca2 (OVCA2 serine hydrolase domain containing)
- Necap1 (NECAP endocytosis associated 1)
- Tnrc6b (trinucleotide repeat containing adaptor 6B)
- Carmil1 (capping protein regulator and myosin 1 linker 1)
- Ptbp1 (polypyrimidine tract binding protein 1)
- Slc6a4 (solute carrier family 6 member 4)
- Foxo4 (forkhead box O4)
- Eif5a (eukaryotic translation initiation factor 5A)
- Akap10 (A-kinase anchoring protein 10)
- Aph1a (aph-1A gamma-secretase subunit)
- Il11 (interleukin 11)
- Mrpl51 (mitochondrial ribosomal protein L51)
- Sos2 (SOS Ras/Rho guanine nucleotide exchange factor 2)
- Cirbp (cold inducible RNA binding protein)
- Tmem198b (transmembrane protein 198b)
- Cstf2t (cleavage stimulation factor subunit 2, tau variant)
- Zfp68 (zinc finger protein 68)
- Pum2 (pumilio RNA-binding family member 2)
- Fubp1 (far upstream element binding protein 1)
- Erlin2 (ER lipid raft associated 2)
- Tmem101 (transmembrane protein 101)
- Sync (syncoilin, intermediate filament protein)
- Crebzf (CREB/ATF bZIP transcription factor)
- Psmb11 (proteasome subunit beta 11)
- Ints7 (integrator complex subunit 7)
- Slc25a44 (solute carrier family 25, member 44)
- Ap1ar (adaptor-related protein complex 1 associated regulatory protein)
- Klf3 (KLF transcription factor 3)
- Sulf1 (sulfatase 1)
- Ash1l (ASH1 like histone lysine methyltransferase)
- Alg13 (ALG13, UDP-N-acetylglucosaminyltransferase subunit)
- Bmpr1a (bone morphogenetic protein receptor type 1A)
- Atad2 (ATPase family, AAA domain containing 2)
- Cdk8 (cyclin-dependent kinase 8)
- Tfap4 (transcription factor AP-4)
- Arl6ip6 (ARF like GTPase 6 interacting protein 6)
- Cpne4 (copine 4)
- Nudt21 (nudix hydrolase 21)
- C19h1orf198 (similar to human chromosome 1 open reading frame 198)

Predicted targets, score 90 to 100 (71):
- Ncs1 (neuronal calcium sensor 1)
- Cd36 (CD36 molecule)
- Cpsf6 (cleavage and polyadenylation specific factor 6)
- Ptbp3 (polypyrimidine tract binding protein 3)
- Cspg5 (chondroitin sulfate proteoglycan 5)
- Dynll2 (dynein light chain LC8-type 2)
- Tent4b (terminal nucleotidyltransferase 4B)
- Btg1 (BTG anti-proliferation factor 1)
- Lpar4 (lysophosphatidic acid receptor 4)
- Slfn2 (schlafen family member 2)
- Mxd1 (max dimerization protein 1)
- Zfp521 (zinc finger protein 521)
- Appbp2 (amyloid beta precursor protein binding protein 2)
- Slc8a1 (solute carrier family 8 member A1)
- C14h4orf36 (similar to human chromosome 4 open reading frame 36)
- Ybx1 (Y box binding protein 1)
- Acat1 (acetyl-CoA acetyltransferase 1)
- Fhip1a (FHF complex subunit HOOK interacting protein 1A)
- Hnrnpf (heterogeneous nuclear ribonucleoprotein F)
- Srsf1 (serine and arginine rich splicing factor 1)
- Ahnak (AHNAK nucleoprotein)
- Adora2a (adenosine A2a receptor)
- Slc2a1 (solute carrier family 2 member 1)
- Arhgap12 (Rho GTPase activating protein 12)
- Aff4 (ALF transcription elongation factor 4)
- Mbnl2 (muscleblind-like splicing regulator 2)
- Zfp219 (zinc finger protein 219)
- Ddhd1 (DDHD domain containing 1)
- Jmjd1c (jumonji domain containing 1C)
- Dsc2 (desmocollin 2)
- Elac1 (elaC ribonuclease Z 1)
- Crebbp (CREB binding lysine acetyltransferase)
- Spdye4c (speedy/RINGO cell cycle regulator family, member E4C)
- Hmgb1 (high mobility group box 1)
- Anxa4 (annexin A4)
- Zer1 (zyg-11 related, cell cycle regulator)
- Plekha1 (pleckstrin homology domain containing A1)
- Mllt3 (MLLT3, super elongation complex subunit)
- Cdon (cell adhesion associated, oncogene regulated)
- Pax9 (paired box 9)
- Spire1 (spire-type actin nucleation factor 1)
- Akirin2 (akirin 2)
- Fam168a (family with sequence similarity 168, member A)
- Tra2a (transformer 2 alpha)
- Dll1 (delta like canonical Notch ligand 1)
- Pax6 (paired box 6)
- Maged1 (MAGE family member D1)
- Alg6 (ALG6, alpha-1,3-glucosyltransferase)
- Golm2 (golgi membrane protein 2)
- Zfp36l1 (zinc finger protein 36, C3H type-like 1)
- Grhl2 (grainyhead-like transcription factor 2)
- Nfyb (nuclear transcription factor Y subunit beta)
- Cd9 (CD9 molecule)
- Znrd2 (zinc ribbon domain containing 2)
- Mybl1 (MYB proto-oncogene like 1)
- Gcc2 (GRIP and coiled-coil domain containing 2)
- Wdfy3 (WD repeat and FYVE domain containing 3)
- Tmem123 (transmembrane protein 123)
- Ube2h (ubiquitin-conjugating enzyme E2H)
- Luc7l3 (LUC7 pre-mRNA splicing factor like 3)
- Hmx3 (H6 family homeobox 3)
- Tmem33 (transmembrane protein 33)
- Etv5 (ETS variant transcription factor 5)
- Rbm26 (RNA binding motif protein 26)
- Mospd2 (motile sperm domain containing 2)
- Pik3cb (phosphatidylinositol-4,5-bisphosphate 3-kinase, catalytic subunit beta)
- Nabp1 (nucleic acid binding protein 1)
- Dpysl2 (dihydropyrimidinase-like 2)
- Nfkbia (NFKB inhibitor alpha)
- Hnrnpul1 (heterogeneous nuclear ribonucleoprotein U-like 1)
- Rmdn3 (regulator of microtubule dynamics 3)

Transcript models since retired from RefSeq, score 80 or more (1):
- NM_001109510
